Transcription factor: ZIC4 (Zic family zinc finger 4)
Species: Homo sapiens
Database: ChEA3 tissue library, lymphatic
Content: genes co-expressed with the factor in samples of this tissue

Co-expressed genes (300):
ZIC1, TCEAL1, OSR2, LNP1, ACTA2, HSPB3, PLN, FXYD1, NRN1, NXPH3, DSTN, CCN5, TMOD1, HERC2P9, RP11-399E6.2, RAB9B, HOXC10, CASQ2, MYL9, SMIM10, HSPB2-C11orf52, HRCT1, TAGLN, ANGPTL1, FMOD,
TCEAL7, MFAP4, RPL9P31, ENTREP1, TMEM100, PPP1R14A, RERG, AC018738.2, SBSPON, AC003682.17, PLAAT1, SCRG1, ACKR4, TCEAL4, PLA2G5, TMEM35A, RP11-345J13.1, PLA2G4A, SGCA, LHFPL6, SH3BGR, RASL12, NDUFS4, AGTR1, SELENOM,
PDLIM3, GSC, GDF3, DCAF12L2, P2RX6P, NMNAT2, PWWP3B, RAMP3, CTSK, GLT8D2, APOD, HSPB2, TPM2, VEGFD, HAPLN2, FABP3, PDGFC, PDE1A, CSRP1, CTD-2213F21.1, MGST3, DBNDD2, TPPP3, SNCAIP, TCEAL3,
NEXN, PLCXD3, RAMP2, MRPL33, CTC-232H10.1, PHYHIP, PRELP, ESD, CFL2, CNN1, LGALS3, SMOC2, DES, SFRP1, RXRG, DNAJC5G, RPE65, TENT5B, C1orf54, NDN, SELENOW, RIPPLY2, SGCE, COPZ2, ARL2,
CRYAB, KARS1P2, ABCA10, IL33, PTCHD3, TUBAL3, RP11-10G12.1, HTR3C, APCDD1, C1QTNF2, SNCG, DAB1, CYP4X1, OGN, CKMT2, PCDHB7, SCARA3, RPL23AP48, CRTAP, RP11-481H12.1, MSTN, CZIB, EDIL3, CPE, PPDPFL,
NPTN, TMEM252, RSPO3, RAPGEF4, MSRB3, LRRC70, COXFA4, MXRA8, GSTM5, GSTA3, RP1-278E11.3, PDZRN4, TMEM47, PDGFRL, GPC3, RP11-145O15.2, KCNMB1, CFD, MEOX2, XG, ANKRD29, PLA1A, GINM1, COX7A1, ANGPTL5,
FAM180B, ATP1A2, CLEC3B, ITGB4, PNCK, MYLK, GSTM3, OLFML3, MYL6, IGFBP6, MAOB, PGM5, ECM2, HSPB7, PLAC9, SELP, GDF10, CETN2, GLRB, DNAJC18, TRIM54, FOXP2, LMOD1, FHL5, RP11-64K12.1,
HIGD1AP11, TBX5, RRAD, RP11-136C24.3, DNAJB5, CAP2, CSGALNACT1, PCDHB4, ZSCAN4, MUSTN1, LAPTM4A, CCDC3, SPEG, MMP27, KRT16P6, BAG2, HOXC9, LMO3, OLFML1, MXRA7, TPM1, OTC, IRX2-DT, SLMAP, NDNF,
CSDC2, GALNT15, HEY2, OXGR1, HMGB3P10, SOD3, TMEM14C, RPL9P28, IRAG1, FUNDC2, PI16, TNXB, ADH5, RASSF9, FAXDC2, PCP4L1, ST8SIA6, FILIP1L, HERC2P2, CPXM2, IL17B, ERLEC1, PDGFD, ATP5PO, ITGA8,
LDOC1, SMARCD3, MORN5, ATRAID, CPQ, FAM229B, ADIRF, ACTG2, SCNN1B, AQP1, RPL31P57, MANBAL, RP11-341G5.2, BDH2, LEFTY2, S100A13, CYBRD1, GALNT13, RP11-407P2.1, PODN, PER3, KCNS2, OMD, SORBS1, HOXC6,
TRPC4, CTD-2033D24.2, KLF4, CXCL2, MYLKP1, ITGB1BP1, BCL2L2, KLF11, MYOC, ANGPTL2, CDK15, DBX2, RP11-736I10.2, HES1, ADGRL3, C1GALT1C1L, MGP, C1QTNF7, SCOC, GRAMD4P8, LDAF1, TPTE2P3, SBDS, GAS1, DPYSL3,
IFT52, ACKR3, BTC, CXCL14, RNF180, SOX7, SLC41A3, SLC66A1LP, LEPROT, PALMD, DCN, SGK1, NTS, ADAM33, SLC25A4, MYOCD, KANK2, PTGIS, HMGCLL1, LGI4, GUCY1A1, DTNA, BCHE, ARLN, NECAB1
